microRNA set: GCNT3
Species: Homo sapiens
Database: miEAA, miRTarBase mature

microRNAs (51):
hsa-miR-1273h-5p, hsa-miR-1301-5p, hsa-miR-140-3p, hsa-miR-149-3p, hsa-miR-203b-3p, hsa-miR-25-3p, hsa-miR-25-5p, hsa-miR-302a-3p, hsa-miR-302b-3p, hsa-miR-302c-3p, hsa-miR-302d-3p, hsa-miR-302e, hsa-miR-30b-3p, hsa-miR-3192-5p, hsa-miR-32-5p, hsa-miR-335-5p, hsa-miR-363-3p, hsa-miR-367-3p, hsa-miR-3689a-3p, hsa-miR-3689b-3p, hsa-miR-3689c, hsa-miR-372-3p, hsa-miR-373-3p, hsa-miR-377-5p, hsa-miR-4325,
hsa-miR-455-3p, hsa-miR-4728-5p, hsa-miR-490-3p, hsa-miR-5186, hsa-miR-520a-3p, hsa-miR-520b-3p, hsa-miR-520c-3p, hsa-miR-520d-3p, hsa-miR-520e-3p, hsa-miR-551b-5p, hsa-miR-6086, hsa-miR-6499-3p, hsa-miR-6502-5p, hsa-miR-6513-3p, hsa-miR-6516-5p, hsa-miR-658, hsa-miR-6779-5p, hsa-miR-6780a-5p, hsa-miR-6785-5p, hsa-miR-6799-5p, hsa-miR-6883-5p, hsa-miR-7106-5p, hsa-miR-7703, hsa-miR-7851-3p, hsa-miR-92a-3p,
hsa-miR-92b-3p
